Organism: Rattus norvegicus
Source: Alliance of Genome Resources disease annotations
Evidence codes: IEA electronic annotation

Associated genes (1):
- Htr2a (5-hydroxytryptamine receptor 2A): implicated via orthology, IEA based on HTR2A (Hsa)

Disease: alcoholic psychosis
An alcohol-induced mental disorder involving prominent hallucinations and delusions occurring during or shortly after acute alcohol intoxication or withdrawal.
Identifier: DOID:252
Synonyms: alcoholic psychoses
Parent terms: is a alcohol-induced mental disorder
